Set: RAF1
Species: Homo sapiens
Database: Harmonizome dataset Hub Proteins Protein-Protein Interactions
Description: Raf-1 proto-oncogene, serine/threonine kinase. This gene is the cellular homolog of viral raf gene (v-raf). The encoded protein is a MAP kinase kinase kinase (MAP3K), which functions downstream of the Ras family of membrane associated GTPases to which it binds directly. Once activated, the cellular RAF1 protein can phosphorylate to activate the dual specificity protein kinases MEK1 and MEK2, which in turn phosphorylate to activate the serine/threonine specific protein kinases, ERK1 and ERK2. Activated ERKs are pleiotropic effectors of cell physiology and play an important role in the control of gene expression involved in the cell division cycle, apoptosis, cell differentiation and cell migration. Mutations in this gene are associated with Noonan syndrome 5 and LEOPARD syndrome 2. [provided by RefSeq, Jul 2008] (NCBI Entrez Gene Database, 5894)
Link: http://www.ncbi.nlm.nih.gov/gene/5894
Set type: hub protein
Association: protein-hub protein associations from aggregated protein-protein interaction data
Measurement: association by data aggregation

Genes (150):
ADCY6, AGTR1, AKT1, AR, ARRB1, ARRB2, BAD, BAG1, BCL2, BCL2L1, BIRC2, BIRC3, BRAF, CAMK2A, CASP9, CCT3, CDC25A, CDC25B, CDC37, CERK, CFLAR, CNKSR1, CNKSR2, COPS3, CPS1,
DMPK, EEF1A1, EFEMP1, ENG, ERAS, ERBIN, FKBP10, FYN, GNB2, GNG4, GRB10, GRIN1, GRIN2B, HCK, HNRNPK, HRAS, HSP90AA1, HSP90AB1, HSPA4, HSPA5, HSPA8, HSPD1, IL2RB, INSR, INTS10,
JAK1, JAK2, KLC1, KRAS, KRT18, KRT19, KRT8, KSR1, KSR2, LCK, LRPAP1, LTK, LYN, MAP2K1, MAP2K2, MAP3K1, MAP3K5, MAP4K1, MAPK1, MAPK3, MAPK7, MAPK8IP3, MRAS, MYC, NR3C1,
NRAS, NUDT14, OIP5, PAK1, PAK2, PAK3, PAK4, PAK5, PAK6, PBK, PDGFRB, PEBP1, PEBP4, PEX5L, PHB1, PHKA2, PIN1, PKM, PLK2, PPP1CC, PPP1R12A, PPP2R2A, PPP2R2B, PPP2R2C, PRKAA1,
PRKACA, PRKACB, PRKCA, PRKCB, PRKCD, PRKCE, PRKCG, PRKCZ, PRKDC, PRKG1, PRPF6, RAF1, RAP1A, RAP1B, RAP2A, RASD2, RB1, RBL2, RCAN1, RFXANK, RHEB, RIPK2, ROCK2, RPS6KA3, RRAS,
RRAS2, RSU1, SFN, SHOC2, SPRY2, SPRY4, SRC, STK26, STK3, STUB1, TBXA2R, TIMM50, TP53, TSC22D3, UBC, UBE2D2, VAV1, VDAC1, XIAP, YWHAB, YWHAE, YWHAG, YWHAH, YWHAQ, YWHAZ
